Organism: Homo sapiens
Source: Enrichr library ARCHS4 TFs Coexp
Set type: genes whose expression correlates most with the named gene across public RNA-seq samples
Resource: http://amp.pharm.mssm.edu/archs4

Genes (299):
PGBD4, CRYBB2P1, FICD, MORN3, CRACR2A, FBXO48, MRPL19, SLC67A2, OR7D2, C12orf60, ZNF665, YWHAQP5, GAPDHP39, PIGL, ZNF491, GAPDHP33, PSMB1, HFE, FAM221A, GAPDHP60, FCF1, KICS2, CTD-2046J7.1, AC007016.3, PPCDC,
GAPDHP45, CYB5R5, KCNJ14, GRPEL2P2, GTF2IRD1, ZNF969P, RP11-266I3.1, TRIM73, ZNF788P, GAPDHP41, RP11-52B19.10, ZNF599, NUDT13, CCDC30, DISP2, AC010287.1, SLC35D3, PKD1L2, SLC9A4, ZNF674, HMGB1P8, ORMDL1, NEK5, ZNF90P3, TMEM213,
GAPDHP69, AC073065.3, L2HGDH, ZNF397, RP11-220H4.6, PSMB4, FAM151B, CIAO3, ZNF726, MKRN9P, ZNF829, RIMKLBP1, GAPDHP71, MUTYH, GAPDHP63, ZNF554, MDS2, GPR157, ZNF850, ZNF71, TMED10P1, ZNF121, PIH1D1, HERC2P5, PSPN,
OLA1P2, TAS2R64P, GAPDHP1, CCNB3P1, RP4-701O16.5, HSP90AB7P, GEMIN6, TAS2R63P, USHBP1, MRPS17P1, GSTO2, MPV17L, FBXL18, ORC6, U2AF1, GAPDHP44, ZBTB3, TTC23, ARL2-SNX15, PDCD6IPP2, AC110926.4, TSLIG3C, KLC4, METTL2B, CHURC1-FNTB,
GAPDHP21, GAPDHP73, ZNF347, ZBTB8B, GAPDHP66, NPFFR1, DYDC1, PCDHB1, HYKK, NKAP, RP11-616K22.1, RP11-307A17.2, ZNF500, TAS2R19, RP11-378G13.2, ZNF132, ZNF99, GAPDHP68, ZNF785, PEX26, ACTMAP, LRRC57, PSMD11, ZNF527, ZNF383,
AP1S3, TMEM145, RP11-111M22.2, ETV4, RP11-44N17.1, TMEM116, LRRC49, STX17, ZNF793, ENDOV, TMEM41A, CTC-487M23.8, ZNF556, NELFA, ZNF382, XXBAC-BCX105G6.12, ZHX1-C8orf76, AFG2A, CENPK, CA5A, GAPDHP67, ZNF713, NSMCE2, GAPDHP27, MPLKIP,
METTL8, AC156455.2, TMEM68, KRT18P59, ZNF225, RP11-310N16.1, GAPDHP65, RP13-383K5.4, GTF2IRD2, POLR2C, EBPL, NUGGC, ASB18, C8orf76, RP11-286N22.8, GAPDHP36, ZNF70, CEACAM22P, RHOQP1, GAPDHP38, POFUT3, SLC35E3, ZNF346, GAPDHP72, RRP12,
PCBD2, CFAP97D1, HCAR1, STAP2, HMGB1P39, THOC5, AP4S1, XPNPEP3, CMB9-22P13.1, PLPP2, RP11-270M14.1, CHRNA6, STRC, RP5-1000K24.2, RP11-386I23.1, COQ10BP2, SLC51A, RP11-515E23.1, NDUFAF5, SLC1A6, CMC2, PNO1, ZNF766, CHAF1B, OPA3,
CEP41, AL354828.2, CTD-2521M24.4, ZKSCAN3, RPL14P5, YARS2, MMS22L, SLC52A1, ZC3H10, HINFP, CNKSR3, PAAF1, ZBTB25, C5AR2, ELAVL1, RPS6KA5, RPEL1, NSRP1, SLC35E4, ZNF506, GAPDHP64, TMEM161BP1, ZNF716, RP11-331G2.6, GAPDHP42,
TBC1D3JP, CYP20A1, PDE4C, RP11-586D19.1, AC111200.2, HES2, KCNG4, GAPDHP61, ZBTB8A, GAPDHP2, MYO15A, ALKBH1, GAPDHP24, SUV39H1, VTI1A, TMC7, SRFBP1, TRMT9B, AC016712.1, ATXN2, SLC25A16, DGKG, IZUMO2, RP11-153I24.5, GAPDHP40,
BMS1P21, ZNF283, KPNA5, SPRYD4, ADAM29, RP11-347H15.2, AC009967.3, GAPDHP75, RP1-296G17.3, FCAR, RND1, DDX50P1, C2orf92, HERC2P8, CYSLTR1, GAPDHP15, SULT1C2, FTO, GAPDHP52, GPN2, KB-1980E6.2, GOSR1, TMEM192, RASGRP3, ADAT2,
TMED10P2, GAPDHP46, IQCC, GAPDHP70, ATP1A4, HSPE1P10, RP11-293I14.2, CLNK, MED15P9, F2RL3, PROS2P, AC007040.11, KPTN, EMC3-AS1, ARL6IP1P3, EFCAB11, TMEM266, RPS20P22, RP11-2I17.1, FLCN, NMNAT1, ZYG11A, ZNF891, GAPDHP62

Gene set: ZSCAN22 human tf ARCHS4 coexpression
